# PD228329

Organism: Homo sapiens
Source: Probes & Drugs

Targets (8):
- ALDH1A1 (aldehyde dehydrogenase 1 family member A1): biochemical pActivity 6.3
- ALOX15 (arachidonate 15-lipoxygenase): biochemical pActivity 5.5
- HSD17B10 (hydroxysteroid 17-beta dehydrogenase 10): biochemical pActivity 4.5
- HTT (huntingtin): biochemical pActivity 4.5
- L3MBTL1 (L3MBTL histone methyl-lysine binding protein 1): biochemical pActivity 5.25
- LEF: biochemical pActivity 4.5
- TIMM10 (translocase of inner mitochondrial membrane 10): biochemical pActivity 4.62
- TSHR (thyroid stimulating hormone receptor): biochemical pActivity 4.5
